GO term: actin filament bundle
Species: Saccharomyces cerevisiae S288C
Database: Gene Ontology annotations
Description: An assembly of actin filaments that are on the same axis but may be oriented with the same or opposite polarities and may be packed with different levels of tightness.
Identifier: GO:0032432
Parent terms: is a cellular anatomical structure; part of actin cytoskeleton
Aspect: cellular component
Evidence codes: IBA biological aspect of ancestor; IDA direct assay; IMP mutant phenotype

Genes annotated directly (7):
- ABP140 (tRNA(Thr) (cytosine(32)-N(3))-methyltransferase): located in, IDA PMID:11805329
- ACT1 (actin): located in, IDA PMID:3967297; IDA PMID:6365930; IDA PMID:8163554
- MYO2 (myosin 2): located in, IMP PMID:9864365
- SAC6 (fimbrin): is active in, IBA | located in, IDA PMID:3060468
- SWF1 (palmitoyltransferase SWF1): located in, IDA PMID:18701706
- TPM1 (tropomyosin TPM1): located in, IDA PMID:2649250; IDA PMID:9864365
- TPM2 (tropomyosin TPM2): located in, IDA PMID:9864365
